# MAP2K1 (mitogen-activated protein kinase kinase 1)

Organism: Homo sapiens
Source: KEA3, HIPPIE library
Content: binding partners from HIPPIE

Interacting proteins (159):
ABCF1, APC, ARAF, ARRB2, ATP5F1A, AURKA, BANP, BAX, BIRC6, BLVRA, BMI1, BMPR1A, BRAF, BRAP, BTRC, BUB1, CALR, CAND1, CAPN1, CASP9, CDH1, CDK5, CFLAR, CLTC, CPNE1,
CPNE4, CSNK1A1, CTNNA1, DCP1A, DDX3X, DGUOK, DNAH1, EGF, EGFR, ELAVL1, ELK1, EP300, EPHB1, ERBB2, ERBB3, FBXW7, FGB, FGF2, G6PD, GIT1, GLI2, GRB10, HMGB1, HNRNPA1, HNRNPD,
HNRNPK, HSCB, HSP90AA1, HSP90AB1, HSPA8, HSPB1, HSPH1, IGF1R, IQGAP1, JAK3, JUP, KAT7, KPNB1, KRAS, KSR1, KSR2, LAMTOR2, LAMTOR3, LSP1, MAP2K1, MAP2K2, MAP2K4, MAP3K1, MAP3K11, MAP3K4,
MAP3K8, MAPK1, MAPK14, MAPK3, MAPK8, MAPK8IP3, MCM3, MLH3, MSH6, MYC, NCOR2, NFE2L2, NFKB1, NUFIP1, ODC1, PAK1, PAK5, PARVA, PCNA, PDGFRL, PDLIM5, PEBP1, PEBP4, PIK3CA, PIK3CB,
PIK3CD, PIK3R1, PIN1, PKM, PLA2G4A, PLIN3, PLK3, POC5, PPARG, PPP6C, PRDX6, PRKCI, PRKCZ, PSAT1, PSMA1, PSMB6, PSMD10, PSMD14, PTPN11, PTPRJ, RAB7A, RAF1, RBM33, RNASE9, RPE,
RPL10, RPL35A, RPL7, RPL8, RPS23, RPS6, RPS6KA2, SINHCAF, SKA3, SMAD2, SRC, SRPK1, STAT3, STK11, SUMO1, TCTN1, TGFBR2, THOC2, TLR2, TMPO, TRAF3, TRAF6, TRIB1, TRIB3, TRIM25,
UBE2I, VAV1, VRK2, WDR83, WNK1, YAP1, YWHAB, YWHAZ, ZNF277
